Organism: Mus musculus
Source: miEAA, GO Annotations indirect mature

microRNAs (25):
mmu-let-7b-5p, mmu-miR-125b-5p, mmu-miR-129-1-3p, mmu-miR-129-2-3p, mmu-miR-136-5p, mmu-miR-148a-3p, mmu-miR-1896, mmu-miR-19a-3p, mmu-miR-296-3p, mmu-miR-298-5p, mmu-miR-301b-3p, mmu-miR-3064-5p, mmu-miR-3085-3p, mmu-miR-3110-5p, mmu-miR-324-3p, mmu-miR-3473c, mmu-miR-351-5p, mmu-miR-425-5p, mmu-miR-466i-3p, mmu-miR-494-3p, mmu-miR-511-3p, mmu-miR-5125, mmu-miR-582-5p, mmu-miR-669f-3p, mmu-miR-758-3p

microRNA set: negative regulation of myosin-light-chain-phosphatase activity (GO:0035509)
